Organism: Drosophila melanogaster
Source: Alliance of Genome Resources disease annotations
Evidence codes: IEA electronic annotation

Associated genes (3):
- nAChRalpha1 (nicotinic Acetylcholine Receptor alpha1): implicated via orthology, IEA based on CHRNB2 (Hsa)
- nAChRalpha3 (nicotinic Acetylcholine Receptor alpha3): implicated via orthology, IEA based on CHRNB2 (Hsa)
- nAChRbeta1 (nicotinic Acetylcholine Receptor beta1): implicated via orthology, IEA based on CHRNB2 (Hsa)

Further genes annotated to more specific terms (4):
nAChRalpha2, nAChRalpha4, nAChRbeta2, SLO2

Disease: autosomal dominant nocturnal frontal lobe epilepsy
A frontal lobe epilepsy that is characterized by autosomal dominant inheritance with childhood onset of clusters of brief nocturnal motor seizures with hyperkinetic or tonic manifestations.
Identifier: DOID:0060681
Synonyms: ADNFLE; autosomal dominant epilepsy; ENFL; FAMILIAL SLEEP-RELATED HYPERMOTOR EPILEPSY; nocturnal epilepsy, frontal lobe type; nocturnal frontal lobe epilepsy
Parent terms: is a autosomal dominant disease; is a frontal lobe epilepsy
Child terms with annotated genes: autosomal dominant nocturnal frontal lobe epilepsy 1 (3); autosomal dominant nocturnal frontal lobe epilepsy 3 (3); autosomal dominant nocturnal frontal lobe epilepsy 4 (6); autosomal dominant nocturnal frontal lobe epilepsy 5 (1)
